Organism: Homo sapiens
Source: ChEA3 tissue library, adipose
Content: genes co-expressed with the factor in samples of this tissue

Co-expressed genes (300):
THRAP3P1 MTRF1LP2 OR7E21P OR4F6 CH507-42P11.1 RP11-375N9.2 DNAJC19P1 HTATSF1P1 KRTAP5-4 OR7E148P PHF5AP1 RP11-525E9.1 HMGN1P30 STK33P1 PRAMEF17 RP11-159K7.1 OR7E55P YBX2P1 CBX1P2 RP11-349G13.3 MKI67P1 SEC63P2 PTGES3P3 UBE2V1P9 AP000357.4
RP5-928E24.4 CCNL2P1 TBC1D3JP SLC35G3 RP11-109N23.5 RP4-673D20.6 RP3-455H14.1 RP11-179A10.2 RP3-347M6.2 RPL7P10 RP11-451G4.2 TNRC18P3 EEF1A1P31 RP11-603J24.7 Z69890.1 RPL6P2 MIP BRD7P1 TUBBP2 ABC13-47656900H15.1 MDGA2 RP11-356C4.6 IL1RAPL1 AC140076.1 AC009948.7
AC008686.1 RP11-567O18.1 RPS4XP13 CENPUP2 NIFKP4 MEIOSIN AANAT SLC13A1 RP11-548H18.2 ABC7-42418200C9.1 NOL4 CYP51A1P2 RP11-694O4.1 FTOP1 WI2-89927D4.1 CTB-60B18.10 RP11-423E7.1 RPS13P2 UNC93B3 C10orf67 RBMXP4 UBTFL11 AOC1 EEF1A1P33 LRRC19
RP11-680E19.1 EPHX4 TAGLN2P1 CRB1 RP11-47F1.1 SERBP1P5 SMIM18 AC005752.10 RP11-72K17.1 GBA3 RPS7P1 KB-1980E6.2 NRBF2P5 NLGN3 RP11-571F15.3 CTD-2017C7.3 STPG2 POU2F3 PSMC1P2 OTUD4P1 AC138517.6 CFAP107 TAS2R3 FAM74A4 RP1-179N16.3
TPI1P1 USP27X TMEM121B TPT1P4 RP11-820K3.2 FTH1P11 NKX3-1 NFE2L3P1 RP1-34L19.1 ZNF285 CTD-2521M24.13 RP11-234A1.1 RP11-101E3.5 NUCLEOLINP1 AKNAD1 PEAK3 LPAR3 RP11-484L7.1 TUBBP1 DAW1 AP004289.2 GJA1P1 AC083899.1 KRT18P5 BIRC7
OPRK1 RBM22P2 NR6A1 KCTD9P1 RBFOX3 CA14 TNFSF15 GP1BA ALG1L1P AC074141.3 TTC39C EEF1A1P25 ADD2 RPL7P21 MTCO3P11 HNF4A AC004076.9 LIN52 AICDA BCORP1 MARVELD2 COL19A1 ATP2C2 PLD5 ATP8A2
DPP6 SYCP3 TATDN2P3 TAT SULT1A1 MIA2 RP1-296G17.3 WBP2NL CTD-2370N5.3 SLC18A1 MKRN9P ARHGAP44 FTH1P7 CD3G EFR3B HDAC1P2 BEND2 CACNA1A SLC25A48 B3GALT1 RNASEH2B SERAC1 CDKL1 ZNF786 FGF8
RP11-15G8.1 RP11-542C16.2 GDAP1L1 STAG2 DYNLT2 MIX23 ZNF492 BTNL8 TMEM239 XKR4 PPIL6 SLC60A2P1 DSTNP1 LANCL3 HMGN2P3 MMACHC TNIP3 CCR4 BTBD9 LTB4R LCA5L PRKCZ SUCLG2P4 AGAP14P STK31
CYCSP35 PPM1N SLC26A4 RPL7P9 ELAVL3 MS4A2 KCNJ3 SERPIND1 LRRC37A CLC GBP1P1 GPATCH2 CFAP157 PSMC1P10 SLX4IP SLC30A7 AC012454.4 B3GAT2 AL031664.1 DCLRE1C HSPA1B TPH1 ZNF280B SCUBE1 FAM186B
ETFBKMT CELF5 EMX2 PPIAL4G AGBL2 WIPF3 ARGFXP1 VRK3 RPGRIP1 CCNB3P1 RP11-44F14.1 DLGAP1 DCUN1D3 SAMD12 RP11-354K4.1 PCDHA13 MYO15A MYH7B ZNF333 MIR1915HG CTD-2062F14.2 MYO3B DPF3 CDKL4 KCTD4
BCDIN3D PGBD4 MIR9-1HG ZNF546 C17orf67 SH3TC2 ZNF652 FGF18 WNT3 MTHFD2P1 BPNT1 RSRC1 C16orf54 ACVR2B SHISA2 TIMM50 ALG14 RP11-38O23.4 PABPC1L2A ADRB1 FGF12 TRIM72 AC091493.1 RP11-43P5.1 INTS6
MAFF CIMIP2A DDX11L9 RP11-756P10.3 CDC42SE1 SDC3 ZNF688 SHROOM1 ADNP TRIM63 GPR85 KCNMB4 STRIP2 CD47 PTGES3P1 PCDHB1 RP11-358L22.2 METTL2A RP11-147I3.1 RP11-553P9.1 OR7E126P PPIE ZSWIM1 MIMS1 CNNM2

Transcription factor: NEUROD1 (neuronal differentiation 1)
